GO term: alkylbase DNA N-glycosylase activity
Species: Danio rerio
Database: Gene Ontology annotations
Description: Catalysis of the reaction: DNA with alkylated base + H2O = DNA with abasic site + alkylated base. This reaction is the hydrolysis of DNA by cleavage of the N-C1' glycosidic bond between the target damaged DNA base and the deoxyribose sugar to remove an alkylated base, leaving an apyrimidinic or apurinic site.
Identifier: GO:0003905
Synonyms: alkylbase DNA glycosidase activity; DNA-3-methyladenine glycosidase II activity
Parent terms: is a DNA N-glycosylase activity
Aspect: molecular function
Evidence codes: IEA electronic annotation

Genes annotated directly (1):
- mpg (N-methylpurine DNA glycosylase): enables, IEA
